# phosphatidylinositol-3,4,5-trisphosphate 3-phosphatase activity

Organism: Drosophila melanogaster
Source: Gene Ontology annotations
Aspect: molecular function
Evidence codes: IBA biological aspect of ancestor; IEA electronic annotation; IGI genetic interaction; ISS sequence or structural similarity; TAS traceable author statement

Catalysis of the reaction: phosphatidylinositol-3,4,5-trisphosphate + H2O = phosphatidylinositol-4,5-bisphosphate + phosphate.

Genes annotated directly (1):
- Pten (Phosphatase and tensin homolog): enables, IGI with Pi3K92E PMID:10617573; TAS; IEA; ISS; 2 more

Identifier: GO:0016314
Synonyms: PI(3)P 3-phosphatase activity; PI(3,4,5)P3 3-phosphatase activity; PtdIns(3,4,5)P3 3-phosphatase activity
Parent terms: is a phosphatidylinositol trisphosphate phosphatase activity
